# Elevated tissue non-specific alkaline phosphatase

Organism: Homo sapiens
Source: Human Phenotype Ontology gene annotations

An abnormally increased level of alkaline phosphatase, tissue-nonspecific isozyme in the blood.

Genes with this phenotype in their diseases (1):
- ESR1 (estrogen receptor 1): Estrogen resistance syndrome (ORPHA:785, frequent)

Further genes annotated to more specific terms (16):
- ABCC6 (ATP binding cassette subfamily C member 6)
- CTNS (cystinosin, lysosomal cystine transporter)
- CYP27B1 (cytochrome P450 family 27 subfamily B member 1)
- CYP2R1 (cytochrome P450 family 2 subfamily R member 1)
- DMP1 (dentin matrix acidic phosphoprotein 1)
- ENPP1 (ectonucleotide pyrophosphatase/phosphodiesterase 1)
- GPR35 (G protein-coupled receptor 35)
- MST1 (macrophage stimulating 1)
- NPR2 (natriuretic peptide receptor 2)
- NPR3 (natriuretic peptide receptor 3)
- SEMA4D (semaphorin 4D)
- SLC34A1 (solute carrier family 34 member 1)
- SLC34A3 (solute carrier family 34 member 3)
- TCF4 (transcription factor 4)
- VCP (valosin containing protein)
- VMA22 (vacuolar ATPase assembly factor VMA22)

Identifier: HP:0010679
Synonyms: Elevated alkaline phosphatase, liver/bone/kidney; Elevated tissue non-specific ALP
Parent terms: is a Elevated circulating alkaline phosphatase concentration
Child terms with annotated genes: Elevated alkaline phosphatase of hepatic origin (4); Elevated alkaline phosphatase of bone origin (13)
